# protein processing (GO:0016485)

Organism: Drosophila melanogaster
Source: FlyEnrichr library GO Biological Process GeneRIF
Set type: genes linked to the term through PubMed papers that mention both

Genes (10):
- Acn (Acinus)
- aPKC (atypical protein kinase C)
- mira (miranda)
- Col4a1 (Collagen type IV alpha 1)
- Cdk5 (Cyclin-dependent kinase 5)
- Ubqn (Ubiquilin)
- ana2 (anastral spindle 2)
- SAK (Sak kinase)
- shg (shotgun)
- fra (frazzled)
